# SAFB (scaffold attachment factor B) (part 1 of 3)

Organism: Homo sapiens
Source: GTRD 20.06
Method: at least one ChIP-seq meta-cluster of the factor in the promoter, -1000 to +100 bp from the transcription start site

Bound genes (7705):
C8orf88, SRGAP1, HECTD2, PNKP, BMP8A, SPHK2, LETM1, MIR3678, PATL1-DT, C11orf24, TMEM117, SPPL2A, ACTR2, ODC1, RPLP1, PEX10, MBOAT7, RNVU1-26, ENSG00000270673, ENSG00000267001, AC139530.1, ENSG00000232022, IFT22, SMAP2, UPF3A,
ARHGEF6, DNAJB6, UTP20, STAG3L4, TMEM184B, CDK5RAP3, GARS1, BRPF1, ELK1, ZNF410, JAGN1, HDAC11, RHNO1, MSTO1, STX3, GMDS-DT, COL9A2, EXOC6B, VGF, TMEM170A, AC093904.1, ANKRD46, CDKL1, FIGNL1, DDX17,
ST3GAL2, RGS5, CCNO-DT, PHLDA2, SMIM7, ENSG00000280893, SNRNP25, NTMT1, NDFIP1, LDLR, GRHL3, PLCG1, ZFAND2B, MIR378D2HG, ENSG00000214826, C2, FAM120C, AC009133.4, DARS2, LINC00680, LRRC24, SAFB2, MRM1, USP54, AC087623.2,
RNF41, ENSG00000274167, ZNF667, KIAA0513, PRAME, C19orf47, ENSG00000258256, NOLC1, ZNF329, KXD1, TIMCC, ZNF22-AS1, GOT1-DT, TLE3, ENSG00000267395, ARMC7, RNASEH2C, VPS37C, SNHG7, PEX3, HTATIP2, CDK6, ABCB8, RAB11A, CHCHD4,
ZNF891, CPD, VAMP3, INCA1, SPATS1, SPATC1L, CAPNS1, YIPF7, THNSL1, ENSG00000231808, FEN1, MKS1, ENTPD6, ADAP2, PRKD3, DYNLT1, TTC23L-AS1, TMEM67, MIR3183, TMEM182, GNAS, PSMG1, RNF145, SPACA6, FMO5,
LRP6, ZSCAN32, ARF6, COPS7B, MUC3A, ENSG00000274647, DYNLT2B, LAMTOR5, KLF10, GRHPR, IFRD2, OPLAH, MAST1, ENSG00000226595, DPH5-DT, SLC2A5, PHF13, GPR156, POU4F1, RPS6KL1, GTF3A, ENSG00000280530, EPM2A, MDK, ENSG00000215464,
GNL1, BCCIP, MXD1, RPS17P1, CKAP5, UMPS, DPEP1, JMJD1C, CLTA, ERO1A, Z99572.1, DPH7, BCAR3, ENSG00000244560, ACP6, CFAP20, TP53BP1, RNU6-883P, NOTCH1, WEE2-AS1, ENSG00000275674, TSNAX-DT, PKM, INSIG1, ZSWIM8,
PRR29, MTUS1, AHI1-DT, TEDC2, SESN1, CRACR2B, CIDECP1, USP4, CEP43, TXLNA, TAF9, ZNF7, GATA5, PDF, CCNDBP1, SLC25A26, ENSG00000260282, CIPC, SETD1A, BOLA1, SLC25A4, PLK3, SYPL1, EXOC7, PRRT3,
AC005726.5, ENSG00000251396, PRECSIT, MFSD11, GALT, ZIC2, DENND11, DDHD2, METTL9, CRYZL1, H3C7, ENSG00000273025, ENSG00000282278, EI24, NRIP3, MOCS2, HOXC-AS1, TBL2, GRIN3B, L3MBTL3, HADH, CTNNBL1, PPM1H, PLAGL2, PITPNB,
CADM4, OSCAR, TPGS2, MROH8, ZC3H10, SLC25A24, CASP2, DGLUCY, PLEKHG4B, KRTDAP, SH2B1, MAPK8IP3, ENSG00000197912, MIR3613, SELENOM, B4GALT1, POM121, AC134772.1, MYLIP, DHRS7, CAMSAP1, AC006483.2, VWA5B2, VAT1, KCTD11,
ENSG00000225398, AC025287.2, CANX, BCL7A, PALS1, MIDN, CLTB, UGP2, P3H4, COX20, ENSG00000220734, ZNF451, MIR3189, CIMAP1D, ALG13, MNT, SNORA24, MTA3, LRRC47, SMUG1, NABP1, SAMTOR, SMG7-AS1, RPS8, SNORA14B,
RPUSD3, MTND6P4, MUC6, LOC105369728, ZNF706, RILP, ZFYVE9, DYRK1A, HDAC4, ANKHD1, PANK2, DUT-AS1, OXLD1, ENSG00000272273, NEDD1, ADPGK, CEP250, NDUFS7, ENSG00000272438, NOP53, LRRC61, AC116021.1, MINK1, DNAJC9-AS1, ANO6,
ENSG00000225675, LOC127814295, ABCC5, PIP5K1B, CCDC90B, ZNF644, ENSG00000223635, CCNG2, CEP135, EPCAM, BKGD, XTBD1, USP14, CIAPIN1, RNF157, ENSG00000260281, EXOC3, MAN1A1, ENSG00000271784, RAB11B-AS1, ANKRD17, SLC4A2, TXNRD1, UNKL, TMEM33,
CAMKK2, STX16-NPEPL1, ENSG00000211682, TMEM219, MIR153-1, VAMP1, AP006287.2, MND1, HCFC1R1, BBS2, C1QBP, WDR62, USF2, NSD2, GYS1, TNS2-AS1, COA7, CDC25B, NTN3, ZNF142, CFAP263, SRSF3, ENSG00000258285, RO60, ACSF3,
MEIS2, MALSU1, PWP1, PRKRIP1, ENSG00000233246, SP6, FBXO44, AL049597.2, LRRC37A6P, MEN1, TRAPPC14, ENSG00000257155, NDST2, LIPT2, TEX264, ENSG00000277108, ENSG00000237436, NELFB, HECA, NAA35, TRAK1, SNAPC2, ENSG00000254791, ITGB4, CEP57,
PPM1L, MYDGF, CYSRT1, WDR87, ENSG00000232098, POLR1B, EML2, NGFR, CLPB, THAP7-AS1, SLC12A2, TOP3B, TACC3, AC090607.5, TRIB2, ENSG00000262048, AC008686.1, GAD2, RASL12, GINS2, UBE2D4, EIF4E3, CACNA2D4, GPRIN2, MTR,
IREB2, FBXW2, MYADM, MARVELD1, RBPMS, SYT6, ZFYVE16, RABGAP1L, SURF4, PTBP3, AC004839.2, ACY1, GUSBP2, C8orf58, ENSG00000260101, STIM2, NECAB2, SLC2A4, GADD45B, ENSG00000259205, TLCD3A, SHTN1, OIP5-AS1, CRY1, CDK13,
MIR3181, LINC02609, ENSG00000228801, MTF2, KIZ, NCKAP1, ENSG00000225138, WDR1, PML, REPS1, SOD2, SNORA78, FERMT2, HUS1, ENSG00000258677, NR4A3, ENSG00000186184, MRPS25, GBX1, C10orf53, RBM4B, DEPDC7, AC231533.1, RAPGEF3, LINC02230,
RNVU1-4, EXOC8, NDUFV1-DT, WDR45B, SPCS3, PALM, AL353771.1, AMZ2, ENSG00000244513, EPHB4, GPR107, EDF1, MARCHF3, RUVBL1-AS1, LINC-PINT, RN7SKP76, SORD, KCTD5, CCDC148, LRRC32, PRSS8, AP5S1, HCFC2, ATAD3B, MAD1L1,
HNRNPUL2, PRC1, ING2, LINC01018, NAA30, HIBADH, ZNF446, LOC124904535, POLR3H, SMPD2, NOXO1, C6orf62, SCARNA2, MCCC2, ENSG00000269054, EPS15, MKLN1, NEAT1, ZDHHC8, LTBP1, ACSL1, ENSG00000237004, NAGLU, TMEM260, ENSG00000230021,
ICE1, KCTD15, RC3H1, AC211476.2, PARN, CSTB, DLEU2, DHTKD1, METAP2, MAPRE2, AP000347.2, ZFPM1, PC, SLC67A2, NF1P6, ZNF787, MSI2, ARMC5, MLST8, C1orf216, HOMEZ, PPME1, THAP9-AS1, FAM86B3P, DGCR2,
ARRB1, PGP, ENSG00000283549, RHOF, USP15, SNORD26, ENSG00000272869, CPLX3, DRG1, CNOT8, PLIN5, DYRK3, MRPS5, SRXN1, USP3, NARF-AS2, TUBB, GNPNAT1, HSPD1, TNFRSF8, ENSG00000261420, LUC7L, ENSG00000226683, SPART, TAFAZZIN,
AC074099.1, LOC124903629, NDUFC2-KCTD14, TSNAX-DISC1, THBS2, GNL3, MPHOSPH10, ENSG00000267477, KMT2C, HSPA4L, MIR3190, DPY19L3, CHP1, SVIP, CLEC4OP, ENSG00000254027, ENSG00000263917, CPAP, AC080188.1, RAP1GAP, HIPK2, ATXN7L2, HNRNPLL, PYCR3, COG5,
GMEB2, FA2H, HNRNPUL1, DDX3X, UBA52, PFAS, PLBD1, C10orf95-AS1, NFIX, ENSG00000234350, COA4, SAC3D1, YWHAH, ENSG00000279613, CBLL1, DYNC1I1, AL162311.3, PXMP4, GNB4, SLC25A39, NLN, DAXX, AL158211.3, C14orf93, DIS3L2,
ZNF550, BBX, PTPN9, EIF2A, SLC60A2-DT, STXBP1, LIMA1, BX072579.2, SNORD15A, DUS4L, DPY19L1, SRSF5, MCCC1, BCL2L12, IKZF3, ARRDC1, LEF1-AS1, B4GALNT1, TMEM123-DT, ZBED5-AS1, UNC119, LCP1, ZNF143, ENSG00000269307, RHOT2,
LRRK1, SP2, MCM8, SEC31A, MBD3L1, ENSA, PRDM10-DT, CLCC1, CSRP1-AS1, RNA5SP528, UBALD1, TRIM32, EGFL7, GAN, IQCH-AS1, PRPF39, FANCG, SYNGR2, COQ8A, NUS1, AC026202.2, HMGCL, ENSG00000267852, LRPPRC, SPEN-AS1,
RALA, ENSG00000236677, BAZ1B, ATP6V0CP3, CNBP, HIPK3, LINC02846, HERC2P2, NFATC3, FAR2, GPATCH11, UHRF2, PLCD3, PGAM5, BOLA3-DT, EPM2AIP1, AL136131.3, ZSCAN5A, LOC105370103, MRGPRX1, FCHSD2, MAN2B1, SMIM29, ENSG00000270604, ENSG00000250767,
SRPRB, RPSAP31, KCTD10, REEP6, CARD19, ASIC4, IKBKG, HK2-DT, WRAP53, ZNF721, CLUH, ENSG00000265008, RBFOX2, ENSG00000251569, ENSG00000277444, SMPD4BP, ADAM10, PIP4K2B, ZNF692, CCDC18, NRXN2, ACTB, PTBP1, CDC42, AC010319.5,
RNY1P9, SANBR, TMED2, AGPAT3, ZNF407-AS1, ENSG00000272741, KCNH1, SHKBP1, RDH10, COMMD1, DGKQ, ENSG00000282995, AC091271.1, GFER, TMEM259, LOC101927344, SUGT1P1, IMPACT, ENSG00000257433, ENSG00000239569, JPX, RAB36, MEF2C, RPL39L, ENSG00000254706,
PLLP, ENSG00000258728, AP001469.2, BBS10, TMEM39B, FGGY, GSE1, CT66, FAAP20, TRNT1, ATP6V1D, IRF1, AC004854.2, PPP3CB-AS1, RHCE, EPHX1, ESF1, ENSG00000271335, AKAP8, MISO1, RAD1, SFT2D3, ENSG00000236008, PCGF2, ZNF75A,
CHD7, ZDHHC14, CSK, MVK, LNPK, DNLZ, ENSG00000283208, ZNF19, NDUFB10, CGB7, PHTF1, PROCA1, YKT6, DIABLO, CD55, CRMP1, GGCT, RARA, CHID1, COL6A2, ENSG00000258457, TSC22D3, SUGP2, HS1BP3, IRAK2,
ENSG00000232273, DUSP3, RPUSD1, DUS1L, SEMA4C, SLC25A1, TFB2M, EAF1, KCNB1, ZNF765, NPR1, TRIAP1, ZNF780B, FOXQ1, CNOT6L, ZBTB45, BHLHE40-AS1, TESMIN, ZDHHC4, EIF2D, KCNC4, KCTD7, PAQR8, DHRS12, RNU2-37P,
BRSK2, ITLN1, RELA, MED22, UBTF, LOC101929566, MIR548AQ, MRPL49, DAGLB, EPCIP-AS1, VPS51, CDCA5, SEPTIN7, ENSG00000158169, RNU6-1055P, DYNLL2-DT, NOM1, DENND5A, PPP3CC, LINC00454, RAD17, HMG20B, AL592166.1, RAP2A, ZNF691,
DDX10, CLDN23, ENSG00000283023, EIF3J, FAR1, LIMD2, TRIM58, ATM, MCM4, DYRK2, PTOV1-AS1, PCNX1, NDRG2, IGLVV-66, POLR3D, AC010913.1, SAP30, PHF2, TMED7-TICAM2, DELE1, ASAH2B, SBF2-AS1, CHERP, FHIP1B, ENSG00000260475,
CERS5, CCNF, SNORD45C, SPECC1L, ENSG00000272677, ZHX1-C8orf76, SLC4A7, XRCC2, PMPCA, RBM19, MSMP, TMBIM6, SSR4, RNF19B, HGH1, ICA1L, ROM1, LRRC56, ENSG00000206145, KLC1, RCN1, LARP1B, TMPO, S100A4, CDR2-DT,
SLC3A2, KLRG2, ANP32E, SLC44A1, NAA50P2, QSER1, MT-TT, PDE4A, FAM193A, C10orf143, RTEL1, COQ9, FAM111A, XPNPEP1, MCMBP, TSEN2, HARS2, EIF5A, ISYNA1, CNMD, DHX32, MIR762HG, PRRX2-AS1, VN1R21P, FBXO42,
NQO1, ENSG00000280129, BUD31, GSS, ANKRD11, ENSG00000244649, FBXL19, GFI1B, LINC00200, TERT, PCBP2, TNPO1, ATAD3A, GPR157, RGS9, FBXL2, UCP2, ACVR2B, CCDC91, MYO19, RECQL4, FRG1-DT, KDM7A-DT, BCL2L11, CHD2,
GEMIN5, ANKFY1, PDLIM2, SNX14, SNORD25, PSMG2, AC015813.4, ZMYM4, AL359711.2, RPS3AP37, LINC01547, SLC20A1, CLCN3, SRD5A3-AS1, MFF-DT, ENSG00000226803, NFKBIA, RAB40C, ADD1, PARL, ENSG00000233797, SGF29, DCAF1, ENSG00000267280, RPL22,
AMER1, EXD3, GPS1, GLUD1P3, ENSG00000260498, PELI3, RBM45, FBXO7, ARIH2, AC104662.2, SSC4D, ADIPOR1, SPOCK1, RPP38, AMPD2, TDH, RFX4, ENSG00000267676, LIG3, TMEM232, TMEM43, SLC17A7, RBBP6, ENSG00000242686, AP001062.3,
LRRC23, FKBP2, NRCAM, DDX50, AKAP1, PLA2G12A, C11orf21, RAB26, LMTK2, STXBP3, IFT140, PTK2B, NFKBID, MYL6, LRRC37A5P, MICAL3, AC009403.2, ELOVL2, AC084125.1, NEMP1, PSMC2, PPIH, RFC5, CORO7, ENTPD4,
AL392172.1, SETMAR, SKIC2, H4C4, ENSG00000230084, METTL21A, METAP1, AC002472.1, TRIM26, SUSD3, FAM114A1, ENSG00000279257, ELL3, ATP13A4, GNB1, LYPLAL1, C3orf52, YIPF3, FN3K, ESPN, VAMP4, ATIC, ATF7IP2, JMJD1C-AS1, DNAJA2-DT,
DIPK1A, TEF, COL9A3, LAMP3, SPTBN4, AC104564.2, LANCL3, LOC101928053, RSPRY1, VANGL2, HNRNPD, TMEM51-AS1, BORCS5, TP53, VPS13C, STARD10, TDRKH-AS1, LOC124903667, CYB561D1, SOCS4, CABP1, SCAF4, RAB10, TSTD1, ZCCHC8,
ST3GAL4, LOC101926907, C18orf32, ENSG00000232065, AC007493.2, CBFA2T3, SERTAD1, GLB1L3, KLRG1, MRPS18A, ACSL4, ZMYM3, MEIOSIN, MOB1A, AC079910.1, RABL6, ENSG00000270149, TM4SF19-AS1, THAP7, PI4K2A, CEP68, CRYZL2P-SEC16B, SPG21, MAP2K2, CDKN2D,
RANBP9, AC004908.2, NCBP2AS2, FADS1, POLE, ACADM, RBM3, TXN, ENSG00000229539, CYTH2, ATXN2L, ASPH, COTL1, STK32B, NUFIP2, TMEM120B, MT-TQ, TTLL9, ENSG00000246877, ESAM-AS1, BIRC5, FBH1, MED4, ZNF341, MSH2,
SMARCA4, PIN1, PITPNA-AS1, MCEE, SOAT1, ADHFE1, IGF2BP3, SYT17, RNA5SP155, TNFRSF10A-DT, ATP5F1A, KLF13, TCF25, ECHDC2, ZBTB12, MORC1, ENSG00000267322, IL12B, AL136301.1, OSBPL5, USP27X, TXNDC5, HOXB-AS1, ARHGAP5, ACAP2,
UNC93B1, PTGER2, PSTPIP2, SARAF, POMT1, UBE2E3, ENSG00000253618, S100PBP, MIR6892, KPNB1, CARMIL3, ARHGDIA, EXOSC4, ZNF570, AL139424.1, OTUD1, BRPF3, CBX1, LEPROTL1, UBA3, SCD, IFT46, AC027031.2, ENSG00000252839, TCAM1P,
PXMP2, RN7SKP175, PITPNA, LOC105371062, ENSG00000272556, USP53, IMP4, KCNIP2-AS1, AP3B2, PELI2, ZNF771, ENSG00000233937, PPP1R26, GUK1, AC009097.4, TSLP, ENSG00000105889, HPS3, CABIN1, KASH5, VTI1A, AL158151.3, H2AC20, FBXL6, BLM,
BRI3, ENSG00000257303, ALKBH4, MIS18BP1, AL513320.1, MXRA8, SCIRT, AKIRIN1, PEDS1, ENSG00000255663, DNA2, TRIM39, RGMA, RPS16, CAPN7, SMS, ATP1A1-AS1, TRAF3IP2-AS1, MTRFR, HCN2, PLIN3, ORMDL3, SEMA3F, RTTN, NARF,
TRIQK, MIR148A, RNA5SP175, PRKD3-DT, E4F1, TASOR2, MKRN1, MIR4519, SRPK1, SLC7A6OS, VEZT, NUBPL, MATN1, ARID3A, AC008735.2, RWDD3-DT, CHN1, MRPL38, TMEM221, DDX21, DHDDS, NKRF, FZR1, HNRNPK, TPMT,
PRKACB, LSM3, CNST, EDARADD, CLNS1A, CASK, LUZP1, ENSG00000273179, LZTS3, ATP5F1E, AZIN1, TUBGCP3, MTFR1, C1orf159, ZMIZ1-AS1, AC005288.1, ADCY3, ZBTB44-DT, MAPK1, PUS1, AL359258.2, CYB561D2, ZNF783, NDUFA6-DT, KIF22,
TRIM16, FRG1JP, MIR3659HG, FBXO25, ZNF574, DCAF5, KLHL35, RXFP3, GLUD1, EIF1, ENOPH1, TIGD2, VTRNA2-1, CCSAP, MED26, LMNB1, CECR2, SPCS3-AS1, MCFD2, PAM16, ACTN3, TIGD6, INSIG1-DT, KRI1, ABHD11,
TMEM79, ARMC10, SIGMAR1, EFCAB13, AP003068.1, SERGEF, ANKRD9, ENSG00000271938, LRRC75B, PRODHLP, NLRC5, ZW10, AC144836.1, ENSG00000280046, POLR3E, TMEM223, MIRLET7I, KCNMB4, NRBF2, ENSG00000228327, UBL4A, AGA, TXNDC11, TIMM22, SNORA16A,
SCN5A, NPRL2, RNF7, NDC1, LSS, CDV3, RCOR2, ZCWPW2, LRRFIP2, CCDC17, PDPR2P, NR1H3, SUGT1P3, HNRNPA3, TMEM191A, NPHP3, NUCLEOLIN, ENSG00000256073, KANSL1, RTBDN-AS1, BCRP2, PTK7, CYP2S1, AJUBA, PFN4,
DHRS13, ZEB1-AS1, DNASE1, MIR3939, TMEM170B, RAB35, TMEM234, C9orf85, ENSG00000142539, MIER1, SSB, TMC7, PIGW, PGAM1, ABCA7, PRDM15, BRWD1, SLC35E1, LINC00667, UCHL5, AP001178.1, SAXO2, RASSF4, COQ3, EPS8L1,
AC084809.1, TNFRSF10C, LOC102723324, EMC2, RPL34, PPP2R1B, AFF1, HOXC9, SCAND3, PIGS, STOX1, MICA, OTULIN, SNX8, TMEM70, TYK2, CISD3, DFFB, C1orf53, DPH5, CIB2, SLC35H1, TSEN15, ENSG00000255254, ANAPC5,
RNPEP, CDK5R1, RACK1, EPHB3, ADNP, SCAF1, PHF19, ZMIZ1, PDE11A, COL6A1, HYKK, PLCD1, LNCOC1, APBB3, CFAP68, AL023806.1, SLC18B1, SS18, AGPS-DT, EBLN3P, AC008734.2, HERC6, AL356859.1, AC005342.1, RNF217,
RNU6-75P, SDHAP1, SEPTIN5, AC073508.3, ABCB9, C11orf98, SDK1, GDI1, UBE2F-SCLY, DNAJC27-AS1, ENSG00000226860, EIF3J-DT, CEP78, CDC37, SH2B2, ENSG00000258072, PER3, CUL4B, ACP2, OTOP1, CERCAM, SMOX, PIAS4, SLC30A8, C17orf67,
ZNF804A, AL592295.4, PPM1A, UQCRFS1-DT, SERPINB6, APH1B, AL161756.1, ZNF565, STARD7, STK4, R3HCC1, POFUT4, PIK3CD-AS2, DCLRE1B, LONRF1, SSBP4, BMPR1A, R3HDM2-DT, PTAR1, CCN1, DFFA, IL12A-AS1, AP5M1, EARS2, ENSG00000267475,
AC145207.7, KMT2A, ENSG00000261147, TRABD2B, ADAMTS14, C3orf38, PKDCC, CAD, NDFIP2-AS1, MYL12B, TRAFD1, ATP8B4, PMS2CL, UBE2L5, ENSG00000260342, ZNF480, SDE2, ACTL6B, GNPDA2, H2BC12, MED14, TOP1MT, HNRNPA2B1, PRDX2, KLHL26,
ZKSCAN2, NDFIP2, SH2D3A, DENND6A-DT, PXDC1, SLC46A1, TSNAX, IFI35, RAI14, ARL6IP1, ATP6V0E2, RSBN1, BIN1, MARCHF6-DT, ENSG00000238290, ABT1, STKLD1, SCMH1, PCNX4-DT, DDB1, ENDOD1, UTP4, OSER1-DT, LMTK3, PNPLA8,
RNU6ATAC, HID1, AP001160.2, BTNL12P, MAU2, RBM15B, CRPPA, BTG2-DT, ENSG00000260572, CEP131, SLC12A2-DT, CCDC71L, SCAMP5, MAN1B1, DHX30, ENSG00000228265, ENSG00000277602, BFSP1, PRUNE1, ECD, ZAR1L, TPD52L2, CSNK1D, RAC3, PSMD6,
CREBRF, SCRIB, TAP1, ENSG00000237753, WFIKKN1, HERPUD2-AS1, PYCR1, MARCHF4, ENSG00000230415, MBTPS2, FGF9, ADCK1, IL17RD, MAD2L2, ENSG00000262879, SS18L1, RPS6KB1, ENSG00000277460, PJVK, BRF1, SCO2, ENSG00000255533, TMEM145, MOAP1, MPP2,
PREX1, HMGB2, ENSG00000274430, AC006299.1, ENSG00000278013, CPED1, NAPEPLD, LOC124903031, DMTF1-AS1, LSM5, MRPS15, AC020765.2, SAPCD2, ATP1B1, RAB3GAP2, ZNF850-DT, HJURP, MIR5696, PHTF2, HTT-AS, CTHRC1, PHKA2, NDUFAF6, PAFAH2, LTAP1,
AC004803.1, LOC102724159, NUSAP1, LIG1, CTSB, C19orf12, ENSG00000256966, INAFM1, ENSG00000231920, NIPA2, RPAP2, CLCN6, SGTB, WDTC1, OR4G3P, CXCL2, RER1, HOXC6, ENSG00000282682, TSC22D2, TRIP6, KLHL22, ABCB6, MIR4322, PYGO2,
LRP12, LOC124902280, ENSG00000224807, ZNF385A, TMEM14A, MORN5, OFD1, MRPS9-AS1, SSBP3, CDK5, ANKRD12, CARHSP1, RUFY1, SCAMP1, IFRD1, MPHOSPH9, ENSG00000176700, IDNK, BCAP29, LGI4, DNAJB1, RHPN2, PRSS27, EPC2, NAPB,
SNX11, PGAP6, EIF2AK3-DT, EEA1, CDK17, ANTKMT, AC016737.2, ENSG00000254333, TMEM176A, RSPH1-DT, AP001437.1, LMTK1, CFAP20DC, ENSG00000213430, KLK2, HSPE1-MOB4, CCDC192, TTC38, ZFHX2, LMNB1-DT, FRG1HP, MELTF-AS1, SDAD1P1, AC009126.1, PLAAT3,
EIF4G1, PON2, WDR33, MRPS2, THAP8, NOX5, RBM12B-DT, ENSG00000255921, MACF1, SLC9A2, ACOX1, PPIF, ZC2HC1C, OAF, NGLY1, DNAH9, RAB40B, KREMEN2, CATIP-AS1, SRI, BMS1P4-AGAP5, HCG25, ENSG00000223473, DYRK3-AS1, DGCR8,
ECEL1P2, UBE2B, RPS6KC1, MYBPC1, TDP1, ABLIM3, PER1, PRKAA1, AC005229.4, CLDN14-AS1, TSPO, LINC02798, DNAJB4, RWDD4, GK5, ZNF23, MRPL11, GTF2H4, JMY, ZBTB7A, TRAF3, ST8SIA6, ENSG00000105793, RINT1, ARFGAP2,
TCP1, SLC16A10, FANCD2OS, RNF168, ITSN1, TNIP2, DVL2, PI4KA, PLEKHM1P1, ENSG00000215838, ILDR2, RABGAP1L-DT, SNX32, AC002470.1, ENSG00000259288, CASC3, MBNL1, HRAS, MT-TI, NMNAT3, NFKB2, AC007326.2, RALY, PYGO1, RPL13P5,
MSH3, CTCFL, ZNF607, TTC39C, TMEM50B, E2F3, AC134043.2, ENSG00000259826, SNRPG, RPS21-DT, ARVCF, MAPKAPK5-AS1, ZNF513, ENDOG, RPL22L1, MBD1, SAMD4B, C19orf73, USP41P, OR4G6P, CDS2, PCMTD2, YOD1, ZNF318, PFKFB4,
SRSF4, GLS, RN7SL521P, ATOSB, GFPT2, AC008403.3, AGK-DT, TUBA1C, USP39, IKBIP, ERMP1, ZDHHC21, RWDD3, LINGO1, BNIP2, STK4-DT, AC080013.5, JARID2, EMC3, LINC00471, DDI2, GDF15, MRPS34, NUDT1, RBM28,
KANK1, ESR2, AL031848.2, LOC100287808, MAP1A, SNHG8, DPM2, CLTCL1, TUBA4A, TET1, MIR191, CALM1, SETD6, SYCP2, RHEB, BCORL1, RBFOX1, CDK20, GALNT10, SCMH1-DT, ENSG00000279369, CELF6, P2RX6, BAIAP2L1, PANX1,
ZSCAN2, ROR2, RIOX1, RPL15, BEND3, TXNDC9, LCN2, RBM12, MARK4, TRPT1, ZNF316, AREG, AC127002.2, ABHD10, MIR219A1, SCAMP1-AS1, SSH1, AC010997.2, ENSG00000227141, G6PD, EPHX2, NSD3, PRKCG, NACA, EFHB,
ENSG00000251604, MAPK6-DT, ANKS1A, AP002433.1, CCT6A, TCAP, NFXL1, AC091965.1, WDHD1, CBX3, ENSG00000254732, ENSG00000272162, RFT1, RAD23B, ANXA2R, GPR101, PRSS36, ATAD2, GRK6, SLC30A7, AP001107.2, ARL8A, DLL1, DNAJC2, ENSG00000234233,
ASCC1, MT-RNR1, ENSG00000228791, EBAG9, SH2B3, SLC4A8-AS1, AC007950.2, IKZF2, MORF4L2, ENSG00000236200, AAMDC, CYS1, LMBRD2, ZFP36L2, UBE2W, FAM227A, TMEM116, IGF2, CLCN2, ZBTB14, SYT7, SIX5, ARF1, CCNL2, ATP5F1B,
CYP2W1, MECP2, AC004895.1, TSR3, FAM107B, WDR41, ATXN7L3, ENSG00000255198, CAPN14, TGIF1, HMGN2, AC106028.2, LOC105371240, UVSSA, CAPN1-AS1, LINC01115, ZNF800, ENSG00000255432, LINC01159, THBS3, THBS4-AS1, ZSCAN25, LSM2, GIT1, TSPEAR-AS1,
UFL1, RCAN1, BTBD10, COX5A, SH3GLB1, DAPK2, GPANK1, FAM53A, HCG9, FICD, LSM8, PCNX4, CATSPERZ, PCGF3, PEX13, AC007663.3, ABRAXAS1, KIAA0319L, ANKRD13B, FBXO4, SLC29A2, CD81, ZC3H4, OCLN, MEAF6,
USP13, TEN1, ELFN2, ATAD1, AEBP1, SP8, ANP32A, ANKLE2, Z99943.1, SFXN5, KDM1A, RNF146, KMT2E, RNU6-881P, NAA15, SLC35A1, ICAM5, ZFTRAF1, NUBP2, ITGB1BP1, SYT5, OSBP2, HMGB3P22, MRPL21, ZGPAT,
HTT, CDCA4P3, CORO6, RDH14, CETN1, CBR3-AS1, POLR2D, SPTBN5, POLE3, MCM3AP-AS1, SLX9, PPIL6, C2CD3, FTL, NCR3LG1, ANKRD28, RAB11FIP3, ACAA1, ALDH5A1, ARID2, ENSG00000263063, CPLANE2, PHYHIP, AC079305.3, RND2,
ABCA3, TOMM6, BICRA-AS2, FKBP1A, ENSG00000254678, ENSG00000258017, NDUFA6, PLEKHG3, LINC01134, USP35, ANKRD17-DT, ATF7-NPFF, PNPLA3, ENSG00000269139, FMNL3, AMIGO1, ASTN2, USP34-DT, GCK, CDYL2, TESK2, ARHGAP4, PAPOLA, AL162274.1, CFAP210,
DCXR, NMNAT1, SLC30A3, ENSG00000226435, SH2D2A, PPP1R42, NPC1, UBE2N, STMN3, TAT-AS1, TEPSIN, FRMD6, EPB41L2, SLC25A3, KCTD3, TIPIN, KLC3, PPA1, EFEMP2, RCC2, AC008736.2, ACAT2, PRRT1, ENSG00000259338, GPRC5A,
AC002456.1, ENSG00000233806, AL008733.1, SRM, ENSG00000267110, ZDHHC18, CD109-AS1, ENSG00000252139, INTS14, ARHGAP36, DTWD1, SDF2, SMYD4, TMEM18-DT, CROCC, CCL17, RFC3, SLC12A4, WTAP, STRADB, VDAC1, RCC1, EIF2B2, TRAPPC6A, TOX-DT,
MANEAL, EMX1, POLK, SUV39H2, COLEC11, ZNF582, WASHC5, PRMT2IP, VCPKMT, LRRC37A3, FASN, TIMM17A, ACTN1, SLAIN2, SHROOM1, CALCOCO2, CCDC138, ENSG00000230185, IMMT, DHX8, ENSG00000257800, MYO1C, TTC16, NOL8, AKAIN1,
URI1, RNU6-346P, SAMHD1, MIR9-1HG, AF129408.1, ENO1-AS1, RNU6-1, MIR4470, UBE2G2, TOP3A, CAMK4, SLC19A2, RUVBL2, IL5RA, DNAJC11, ENSG00000276087, ENSG00000236519, TMBIM1, MTCO3P12, PPFIA3, UNC13A, PELP1, PDCD2L, IRAK1, ENSG00000156273,
PTMA, DCBLD2, ABCG2, PPM1F, EDC3, RAET1E-AS1, PRDX5, SNX18, CTR9, UBE2V2, VPS26C, SFXN1, KANK3, LPIN1, NIBAN3, TRMO, AC093388.1, BLCAP, SKIC3, KLC2, RASIP1, NRSN2-AS1, ENSG00000273537, CDC42BPA, LRRC57,
AC009133.2, EIF4ENIF1, TBC1D13, DCP1A, ABCC13, LRRC45, SLC33A2, NQO2, SOCS3, RFESD, BMI1, ENSG00000260274, ENSG00000257135, ENSG00000280194, CFAP418, FANCE, CYB5D1, INPP5K, PPP5D1P, BUD13-DT, CENPO, SNHG17, USP27X-DT, TC2N, ENSG00000223508,
RAC2, FBXO48, ACTR3C, C3orf80, CHIC2, AC092143.2, CBX7, BPHL, HACL1, AGAP3, LEPR, ENSG00000279930, SYVN1, SNORD48, ENSG00000254929, RBPJ, SUN1, PRR3, PRR14L, MRPL18, APOLD1, MRTO4, SMR3B, FBXW11, CIROZ,
ZDHHC2, NR2C1, GNB1-DT, SLC39A4, UBE2Q1, TMEM131L, ABCA15P, TNRC6C, ARID1B, HAUS2, EZR, TWSG1-DT, RING1, KIF21B, HAFML, IQSEC1, P4HB, FITM2, MAML3, HEY1, MIR4733, SNHG5, PIGO-AS1, AL645939.4, SPIRE1,
TH2LCRR, DNM2, SHQ1, SMAD6, DBP, ZNF546, NIPBL, RPL34-DT, PRADC1, AC104123.1, Metazoa_SRP, DMAC2L, WDR91, RPL5, NDUFA12, BAHCC1, TPBGL, AIG1, UBXN2B, SSU72-AS1, TYMS, C3orf85, INO80B, MTSS2, STEAP2-AS1,
ENSG00000224086, YAE1, FKBP7, H2BC7, JUN, LOC124907725, SCAND1, RAN, VPS36, AANAT, AL109614.1, TMEM167B, MIR6077, CDK6-AS1, ALYREF, WDR18, QPRT, LINC01565, TEN1-CDK3, LRBA, PCBD1, C10orf88B, CALM3, SLC7A7, WDFY3-AS2,
HAGHL, MYRF, RBM12B, LSM14B, ATP13A3, FAIM, NT5M, AC092720.1, ZNF84, AQP6, WWC2, ENSG00000276141, KGD4, ENSG00000250938, DBNDD2, RPL10A, CAPN1, FBXL4, SUGT1P4-STRA6LP-CCDC180, PLXNA3, AL136964.1, MORN3, MRM2, TMSB10, FRYL,
ENSG00000267261, RC3H1-DT, TYW5, ENSG00000258539, STARD9, DYM, ZNF594-DT, ENSG00000213999, OVOS2P, AC073263.2, CCDC142, ZNF227, RPS24, DDX18, IRF3, POLG-DT, AC135050.3, MAFA, ANKHD1-DT, SIRT5, QTGAL, DPH6, RAD9B, GMPR, HBEGF,
ENSG00000268729, PCGF1, MGRN1, MCF2L, KLF3, CHKA, ARHGAP45, SUPT3H, RAB39A, CNGA4, ZBTB21, CDNF, DDX55, GDF5, ACTR1B, ZBTB7B, TSSK3, MT-ND6, HINFP, TRPM4, EIF2S1, REST, ULBP1, RCSD1, PKNOX1,
SLC5A6, PLEC, ENSG00000230124, MCF2L2, TMOD1, VASN, B4GALT2, COMT, TSC22D1, MCM7, AP4M1, TMEM161B, NDST1, PTPRU, RMDN1, H6PD, TMTC3, TFIP11-DT, HSDL1, BTD, AC084018.2, TLK2, CHRNA1, AL590787.1, LINC01586,
ENSG00000281311, C5orf24, TIPARP, PHETA1, TMEM91, MIR548AL, AC021491.1, ZNF687, GVQW3, EIF5B, USP34, SEPTIN1, MRPL3, WASF2, DKC1, MAGI3, AF038458.2, ENSG00000279840, IGSF9, ENSG00000235790, MTX1, PPT2, AC135050.5, JAG2, SNAI3,
FLYWCH2, ENSG00000273596, MAPK8, LY6G5C, CCDC110, STRN, YBX1, MIR5091, NDUFC2, CKB, THRA, PYCR2, ZSCAN20, ATP5MF, TMEM51, FAM24B, STX10, NDUFV2-AS1, AC023509.3, KCNK12, AMBRA1, TAX1BP1, CAST, CRELD1, STARD4-AS1,
ZC3H12D, C6orf120, PPAN-P2RY11, RTL8A, ENSG00000279799, MME, WHR1, ICAM4-AS1, ELN-AS1, TUT4, DPP8, SRSF6, ENSG00000269961, PDK2, MIR3180-5, FBXO22, ENSG00000245059, SLC25A22, ATP11B, SH2D3C, TTLL4, ENSG00000279691, ENSG00000274322, STX16, MAPKAPK5,
ENSG00000266441, PPAN, POLE4, ZNF581, SACM1L, RSL1D1, ENSG00000276074, CENPP, PSME4, MCM8-AS1, SEC14L5, RALGDS, NRIP3-DT, HMGA2, HAS3, ENSG00000272647, POGK, DHH-AS1, RRN3, ABHD6, CLPX, SSR1, MTO1, SEC1P, RPL27A,
FGD6, PPM1G, RORA-AS1, ZNF83, CHRNA4, NOL3, FER, ENSG00000272277, BARHL1, MAPK15, FAM162A, FUNDC2, MRPS33, MTDH, ENSG00000279140, ANKRD63, ENSG00000237945, TES, SCARNA16, PLEKHA1, C2orf68, SNX12, UBA6-DT, TBC1D5, SCAF11,
MIX23, ZNF585B, AC021188.1, CD101-AS1, HFM1, DCAF15, AC017083.1, EHD4, YIPF6, TIFA, GNA13, STT3B, ENSG00000261071, SETD5, KARS1, BCS1L, ADPRM, LINC01511, CDC20, PLBD1-AS1, ENSG00000233871, P4HA3-AS1, CPLX1, ZNF445, CTPS2,
PSD, TTC33, MKKS, ZNF169, NR2F6, N4BP2, AC100835.1, ITGB1-DT, FUZ, LRP5L, RSRC1, RSAD1, ARRB2, B3GNT5, AL157904.1, HMG20A, ELOVL1, AC005785.1, IQCK, MAP4K5, ZBTB33, TP53I13, CNNM3, TRAPPC1, SLC12A6,
BCAT2, RHOBTB2-AS1, AC073314.1, LINC01140, FBXO33, AKAP1-DT, MS4A13, SLC22A23, SMARCA2, TMEM126A, BCL9, RNU6-9, CNTROB, FAM110A, RCE1, MEGF6, DNAAF3, CAMTA2, MTMR12, AC010504.1, ATP6V1G1, GTF2H3, TMEM50A, LOC100652758, CHTF18
